Organism: Homo sapiens
Source: Enrichr library DepMap WG CRISPR Screens Broad CellLines 2019
Set type: genes whose CRISPR knockout reduces the fitness of a cancer cell line
Resource: https://depmap.org/

Genes (453):
AAAS, ABHD15, ABT1, ACSL3, ACTG1, ACTR3, ADAT3, AHCYL1, AK4, AKAP13, ALG12, ALG5, ALG6, ANKRD52, AP3M2, API5, APLP1, APOC1, ARF6, ARHGAP27, ARHGAP9, ARL8B, ARMC5, ARMC6, ARPC2,
ARSA, ASF1B, ASH2L, ATP1B3, ATP2B1, ATP5F1A, ATP5MC1, ATP5PO, ATXN7L3, B3GNT4, B4GALT7, BCDIN3D, BHLHA15, BHLHE41, BMF, BORCS5, BPTF, BRAT1, BRD2, C17orf58, C19orf33, C1orf74, C2orf68, CAMK1G, CAMLG,
CAND1, CAPS, CARD11, CASC3, CATSPERG, CAV2, CCDC106, CCDC144NL, CCDC6, CCND3, CCP110, CD2BP2, CDC50A, CDK4, CDKL3, CDRT15P3, CDS2, CEBPB, CEND1, CENPP, CEP152, CEP68, CIT, CKAP2, CLDN7,
CLK2, CMAS, CNBP, COA6, COG6, COMMD8, COP1, COX11, COX6A1, CPAP, CRK, CRYGB, CSDE1, CYB5B, CYB5R4, CYP27B1, CYP4F2, DDA1, DDN, DDRGK1, DDX19B, DET1, DIRAS3, DMKN, DNAJB1,
DNAJB6, DNAJC19, DNMT1, DPH1, DPH2, DPM3, DPPA5, DPY30, DSCC1, DUSP22, DYNLT1, EID2, EID2B, EIF3J, EIF4EBP1, ELAVL1, ELOA, ELOF1, EMC2, EML2-AS1, ENPP7, ENSA, EPC2, EPS8L3, EPSTI1,
ESRRA, FADD, FAM110D, FBXO42, FECH, FEM1A, FH, FLCN, FLII, FLT3LG, FMO1, FNDC10, FOXC2, FRAT2, FRG1, FSAF1, FUBP1, G3BP1, GABPB1, GALNT6, GASK1B, GGN, GGNBP2, GH2, GIGYF1,
GMFG, GNB2, GOLGA6L10, GOLGA6L6, GON4L, GPRIN1, GTF2H2, GUCA2A, H1-3, H1-4, H2AC11, H2AC12, H2AC14, H2AC7, H2BC10, H2BC12, H2BC15, H2BC18, H2BC3, H3-3B, H3C1, H3C11, H3C3, H3C4, H4C12,
H4C5, HACD2, HNF1B, HNRNPA0, HOXC5, ICMT, ID1, IGFLR1, INO80B, INTS12, IRAG2, ISG15, ISOC1, ITGA11, ITGA6, ITGAV, ITLN1, JTB, JUNB, KCNIP3, KCTD16, KDELR2, KHDC4, KIF20A, KIF2C,
KLF16, KMT2D, KMT5A, KRAS, KRT17, KRTAP10-9, KRTAP21-1, KRTAP4-7, KRTDAP, LARP4, LCMT1, LCN10, LENG1, LGALS14, LGALS7B, LIMD2, LIN54, LINC02875, LLPH, LMAN2, LMNA, LSM10, LSM14A, LTB4R2, LTBP3,
LUC7L2, LY9, MACIR, MARCHF9, MEAF6, MEMO1, MEN1, METTL23, MEX3A, MGAT1, MIDEAS, MIEN1, MIF4GD, MIMS1, MINDY2, MMACHC, MROH1, MRPL44, MRPS18C, MRPS30, MSRB1, MTRF1L, MXRA7, MYCBP, MZT2A,
NAA40, NAGLU, NBPF15, NCAN, NCCRP1, NCOA5, NDUFAF1, NDUFB7, NDUFS3, NDUFS8, NFE2L2, NFE2L3, NFKBIB, NHERF1, NIPAL2, NME2, NMNAT1, NOTO, NPDC1, NPHS1, NPM3, NSD1, NT5C, NUFIP1, NUP58,
OLFM4, OPA1, OR2A25, OST4, PAICS, PALB2, PAXIP1, PBRM1, PCBD2, PCDHA13, PDCD6IP, PDCL, PDE4C, PEBP1, PEX26, PEX6, PF4, PFAS, PGBDF, PGLS, PGPEP1, PHF23, PIAS1, PIGH, PLA2G4D,
PNRC2, POLR1G, PPIAL4D, PPP1R14A, PPP1R14B, PPP2R2A, PRCD, PRKCSH, PRKD2, PRODH2, PRR7, PSAT1, PSMF1, PTDSS1, QKI, RAB11FIP4, RAB21, RAC3, RBM15, RBX1, RDH8, REEP1, REX1BD, RFC1, RFK,
RHOA, RHOF, RHPN1, RITA1, RPIA, RPL13A, RSAD1, SAA1, SAP130, SCAF8, SCNM1, SCRN2, SDF2, SDHAF1, SEC22A, SELENOK, SGPP1, SIMC1, SLC20A2, SLC22A5, SLC3A2, SLC5A5, SLC71A1, SLX9, SMARCA5,
SMG8, SMIM7, SNAP29, SOCS3, SOWAHA, SOX15, SOX9, SPACA3, SPACA7, SPACA9, SPATA31J1, SPMAP2L, SPNS1, SPRED3, SQSTM1, SREBF1, SREK1, SSB, ST13, STAC3, STAMBP, STARD3, STK11, STRA13, STT3A,
SUCLG1, SUCO, SUDS3, SYNCRIP, TADA1, TAF13, TAF1A, TAF3, TAPT1, TBC1D10B, TBC1D3F, TEAD3, TFB1M, TFG, TFPT, TIPRL, TLCD1, TM9SF2, TMBIM4, TMEM127, TMEM154, TMEM167A, TMEM38A, TMEM41A, TMEM82,
TNPO1, TNRC18, TP53BP1, TRAF2, TRIT1, TRMT6, TRMT61A, TRNAU1AP, TSC22D2, TSLIG3C, TSSK1B, TUBA1A, TWF1, UBA6, UBE2G2, UBE2K, UBE2O, UBIAD1, USE1, USH1G, UTP6, UXS1, VPS16, VPS36, VPS37B,
VPS4A, VPS54, VPS72, WASHC3, WDR48, WDR54, WDR62, WDR83OS, WDR88, WWTR1, XRCC1, YAF2, YME1L1, YTHDF2, ZACN, ZBTB7A, ZC3H13, ZC3H3, ZC3HC1, ZEB1, ZFAND5, ZFP36, ZFP36L1, ZNF506, ZNF622,
ZNF793, ZNF875, ZNHIT1

Gene set: NCI-H2887
